Organism: Drosophila melanogaster
Source: Alliance of Genome Resources disease annotations
Evidence codes: IEA electronic annotation

Associated genes (1):
- trx (trithorax): implicated via orthology, IEA based on KMT2B (Hsa)

Disease: autosomal dominant intellectual developmental disorder 68
An autosomal dominant intellectual developmental disorder characterized by developmental delay/intellectual disability, primary autosomal recessive microcephaly, poor growth, feeding difficulties, and dysmorphic features that has material basis in heterozygous mutation in the KMT2B gene on chromosome 19q13.
Identifier: DOID:0061041
Synonyms: autosomal dominant mental retardation 68; MRD68
Parent terms: is a autosomal dominant intellectual developmental disorder
